Organism: Homo sapiens
Source: Enrichr library BioPlex 2017
Set type: proteins that physically interact with the named protein or belong to its complex
Resource: http://bioplex.hms.harvard.edu/

Genes (10):
RPL14 GPATCH4 H1-6 CCDC59 RPL18 ZNF22 RSBN1 ZNF324B RRP8 FGF3

Gene set: DDX52
